alexithymia
Rattus norvegicus, Alliance of Genome Resources disease annotations

An agnosia that is a deficiency in understanding, processing, or describing emotions.

Identifier: DOID:0060131
Parent terms: is a agnosia
Evidence codes: IEA electronic annotation

Associated genes (2):
- Ankk1 (ankyrin repeat and kinase domain containing 1): implicated via orthology, IEA based on ANKK1 (Hsa)
- Slc6a4 (solute carrier family 6 member 4): implicated via orthology, IEA based on SLC6A4 (Hsa)
